Organism: Sus scrofa
Source: Gene Ontology annotations
Aspect: molecular function
Evidence codes: IBA biological aspect of ancestor; IDA direct assay; IEA electronic annotation; ISS sequence or structural similarity

Genes annotated directly (3):
- DIO1 (iodothyronine deiodinase 1): enables, IDA PMID:15192045; IEA; IBA
- DIO2 (iodothyronine deiodinase 2): enables, IDA PMID:15192045; IEA; IBA; ISS
- DIO3 (iodothyronine deiodinase 3): enables, IEA; IBA

GO term: thyroxine 5'-deiodinase activity
Catalysis of the reaction: 3,3',5-triiodo-L-thyronine + iodide + acceptor + H+ = L-thyroxine + acceptor-H2.
Identifier: GO:0004800
Synonyms: outer ring-deiodinating pathway; thyroxine 5' deiodinase activity
Parent terms: is a oxidoreductase activity, acting on X-H and Y-H to form an X-Y bond
